Organism: Candida dubliniensis CD36
Source: Gene Ontology annotations
Aspect: biological process
Evidence codes: IEA electronic annotation

Genes annotated directly: acts upstream of or within, IEA (5):
AFL1 CD36_32280 CD36_34770 CMD1 SPC98

Further genes annotated to more specific terms (3):
KAR3, NUF2, TUB4

GO term: mitotic spindle assembly
Mitotic bipolar spindle assembly begins with spindle microtubule nucleation from the separated spindle pole body, includes spindle elongation during prometaphase, and is complete when all kinetochores are stably attached the spindle, and the spindle assembly checkpoint is satisfied.
Identifier: GO:0090307
Synonyms: spindle assembly involved in mitosis
Parent terms: is a mitotic spindle organization; is a spindle assembly; part of mitotic sister chromatid segregation
Child terms with annotated genes: mitotic spindle midzone assembly (2); mitotic spindle formation (spindle phase one) (1); mitotic spindle formation (spindle phase two) (1); microtubule anchoring at mitotic spindle pole body (1)
